Organism: Homo sapiens
Source: miEAA, miRWalk GO mature

microRNAs (11):
hsa-let-7f-5p, hsa-miR-17-5p, hsa-miR-192-5p, hsa-miR-215-5p, hsa-miR-25-3p, hsa-miR-296-3p, hsa-miR-324-5p, hsa-miR-335-5p, hsa-miR-383-5p, hsa-miR-92a-3p, hsa-miR-93-5p

microRNA set: GO0060416 response to growth hormone stimulus
